T cell differentiation involved in immune response
Rattus norvegicus, Gene Ontology annotations

The process in which an antigenically naive T cell acquires the specialized features of an effector, regulatory, or memory T cell as part of an immune response. Effector T cells include cells which provide T cell help or exhibit cytotoxicity towards other cells.

Identifier: GO:0002292
Parent terms: is a T cell activation involved in immune response; is a T cell differentiation
Child terms with annotated genes: CD8-positive, alpha-beta T cell differentiation involved in immune response (2); memory T cell differentiation (1); T-helper 1 cell differentiation (16); T-helper 2 cell differentiation (7); T-helper 17 cell differentiation (12)
Aspect: biological process
Evidence codes: IEA electronic annotation; ISO sequence orthology

Genes annotated directly (4):
- Sema4a (semaphorin 4A): involved in, IEA; ISO
- Clec4d (C-type lectin domain family 4, member D): acts upstream of or within, ISO
- Clec4e (C-type lectin domain family 4, member E): acts upstream of or within, ISO
- Fcer1g (Fc epsilon receptor Ig): acts upstream of or within, ISO

Further genes annotated to more specific terms (34):
Batf Bcl3 Cracr2a Entpd7 Eomes Gata3 Hmgb1 Ifng Il10 Il18r1 Il4 Il6 Il6r Irf4 Kmt2a Lef1 Ly9 Men1 Mtor Myb Nfkbiz Otud5 Relb Rora Rorc
Slamf6 Spn Stat1 Stat3 Stat4 Stat6 Tbx21 Tmem98 Tsc1
